GO term: DNA-3'-diphospho-5'-guanosine diphosphatase activity
Species: Canis lupus familiaris
Database: Gene Ontology annotations
Description: Catalysis of the reaction: a 3'-end 2'-deoxyribonucleotide-3'-diphospho-5'-guanosine-DNA + H2O = a 3'-end 2'-deoxyribonucleotide 3'-phosphate-DNA + GMP + 2 H+.
Identifier: GO:0120108
Synonyms: DNA-3'pp5'G guanylate hydrolase
Parent terms: is a pyrophosphatase activity
Aspect: molecular function
Evidence codes: IEA electronic annotation; ISS sequence or structural similarity

Genes annotated directly (1):
- APTX (aprataxin): enables, IEA; ISS
